Gene set: GOBP_DOLICHYL_MONOPHOSPHATE_BIOSYNTHETIC_PROCESS
Species: Homo sapiens
Database: MSigDB 2026.2.Hs, GO biological process
Description: dolichyl monophosphate biosynthetic process
Exact source: GO:0043048

Members (9):
- DHDDS (dehydrodolichyl diphosphate synthase subunit)
- DHRSX (dehydrogenase/reductase X-linked)
- DOLK (dolichol kinase)
- DOLPP1 (dolichyldiphosphatase 1)
- DPM1 (dolichyl-phosphate mannosyltransferase subunit 1, catalytic)
- DPM2 (dolichyl-phosphate mannosyltransferase subunit 2, regulatory)
- DPM3 (dolichyl-phosphate mannosyltransferase subunit 3, regulatory)
- NUS1 (NUS1 dehydrodolichyl diphosphate synthase subunit)
- SRD5A3 (steroid 5 alpha-reductase 3)
